# V3L.p

Organism: Caenorhabditis elegans
Source: Alliance of Genome Resources curated wild-type expression

post-embryonic cell of pedigree V3L.p

Genes expressed here (2):
- elt-1 (GATA-type domain-containing protein;Transcription factor elt-1): (L2 larva Ce, RNA in situ) PMID:29108019
- mcm-4 (DNA replication licensing factor mcm-4): (Nematoda Life Stage, immunohistochemistry) PMID:21146520

Identifier: WBbt:0007418
Parent terms: is a post-embryonic cell
